Organism: Rattus norvegicus
Source: Gene Ontology annotations
Aspect: biological process
Evidence codes: ISO sequence orthology

Genes annotated directly (1):
- Mif (macrophage migration inhibitory factor): involved in, ISO

Further genes annotated to more specific terms (23):
Cd36, Cd36l1, Cd74, Ddx1, Ddx21, Dhx36, Fcer1g, Kit, Laptm5, LOC134486712, Mavs, Nr4a3, Plcg2, Rig1, RT1-M3-1, Rtn4, Sema7a, Sirt1, Spon2, Ticam1, Tlr2, Tlr4, Wnt5a

GO term: positive regulation of myeloid leukocyte cytokine production involved in immune response
Any process that modulates the rate, frequency, or extent of the production of a cytokine that contributes to the immune response.
Identifier: GO:0061081
Parent terms: is a positive regulation of cytokine production involved in immune response
Regulates: positively regulates myeloid leukocyte cytokine production
Child terms with annotated genes: positive regulation of myeloid dendritic cell cytokine production (6); positive regulation of mast cell cytokine production (3); positive regulation of macrophage cytokine production (14)
